GOBP_REGULATION_OF_PHOSPHOLIPID_CATABOLIC_PROCESS
Homo sapiens, MSigDB 2026.2.Hs, GO biological process

regulation of phospholipid catabolic process

Exact source: GO:0060696

Members (6):
APOC1, LDLR, SCARB1, PRKCD, ENPP7, APOC2
